InterPro Predicted Protein Domain Annotations
Organism: Homo sapiens
Source: Harmonizome
Protein domains predicted for gene products based on sequence similarity to known domain signatures

Membrane-associated guanylate kinase, WW and PDZ domain-containing protein 3: MAGI3
Uncharacterised protein KIAA1211-like: CRACDL
Quinolinate phosphoribosyl transferase, C-terminal: NAMPT, NAPRT, QPRT
NAD/GMP synthase: GMPS, NADSYN1
Peroxisome proliferator-activated receptor: PPARA, PPARD, PPARG
Signal recognition particle, SRP72 subunit: SRP72
Mitogen-activated protein (MAP) kinase, p38: MAPK11, MAPK12, MAPK13, MAPK14
Domain of unknown function DUF4200: CFAP100, CCDC38, CCDC42, CFAP73
Aromatic-L-amino-acid decarboxylase: DDC, HDC
Clathrin alpha-adaptin/coatomer adaptor, appendage, C-terminal subdomain: AP2A1, AP2A2, COPG1, COPG2
Dynamin-2: DNM2
Pectin lyase fold: CEMIP, FBXO10, FBXO11, PKHD1, SHCBP1, SHCBP1L
RNA-metabolising metallo-beta-lactamase: CPSF2, CPSF3, INTS11
Fibroblast growth factor 11: FGF11
Septin and tuftelin interacting protein: TFIP11
Transcription factor IIIC, putative zinc-finger: GTF3C4
Peptidase C78, ubiquitin fold modifier-specific peptidase 1/ 2: UFSP1, UFSP2, ZUP1
Hook-related protein family: CCDC88A, CCDC88B, CCDC88C, HOOK1, HOOK2, HOOK3
Domain of unknown function DUF1777: SNRNP27
Cyclin-D1-binding protein 1: CCNDBP1
DNA replication licensing factor Mcm2: MCM2
Sigma non-opioid intracellular receptor 1: SIGMAR1
Mitochondrial fission regulator 1: MTFR1, MTFR1L, MTFR2
YjgF-like protein, conserved site: RIDA
Sirtuin, class II: SIRT4
Psoriasis susceptibility 1 candidate gene 2 protein: PSORS1C2
Testis and ovary-specific PAZ domain-containing protein 1: TOPAZ1
Myb/SANT-like DNA-binding domain-containing protein 3: MSANTD3
Four-jointed box protein 1/four-jointed protein: FJX1
Single-minded, C-terminal: SIM1, SIM2
